GO term: aldehyde dehydrogenase (NADP+) activity
Species: Mus musculus
Database: Gene Ontology annotations
Description: Catalysis of the reaction: an aldehyde + NADP+ + H2O = an acid + NADPH + H+.
Identifier: GO:0033721
Parent terms: is a aldehyde dehydrogenase [NAD(P)+] activity
Child terms with annotated genes: benzaldehyde dehydrogenase (NADP+) activity (2)
Aspect: molecular function
Evidence codes: IDA direct assay; IEA electronic annotation; ISO sequence orthology

Genes annotated directly (3):
- Aldh1l1 (aldehyde dehydrogenase 1 family, member L1): enables, ISO
- Aldh3b1 (aldehyde dehydrogenase 3 family, member B1): enables, IEA
- Rdh11 (retinol dehydrogenase 11): enables, IDA PMID:12807874

Further genes annotated to more specific terms (1):
- Aldh3a1 (aldehyde dehydrogenase family 3, subfamily A1)
